coenzyme A biosynthetic process (GO:0015937)
Drosophila melanogaster, FlyEnrichr library GO Biological Process GeneRIF

Set type: genes linked to the term through PubMed papers that mention both

Genes (13):
- Nap1 (Nucleosome assembly protein 1)
- whd (withered)
- Scsalpha1 (Succinyl-coenzyme A synthetase alpha subunit 1)
- Acsl (Acyl-CoA synthetase long-chain)
- AANATL7 (Arylalkylamine N-acetyltransferase-like 7)
- dpp (decapentaplegic)
- bgm (bubblegum)
- SCOT (Succinyl-CoA:3-ketoacid CoA transferase)
- hll (heimdall)
- 192347
- mAcon1 (Mitochondrial aconitase 1)
- AANATL2 (Arylalkylamine N-acetyltransferase-like 2)
- speck (speck)
